negative regulation of type B pancreatic cell proliferation
Canis lupus familiaris, Gene Ontology annotations

Any process that stops, prevents or reduces the frequency, rate or extent of type B pancreatic cell proliferation.

Identifier: GO:1904691
Synonyms: down regulation of pancreatic B cell proliferation; down regulation of pancreatic beta cell proliferation; down regulation of type B pancreatic cell proliferation; down-regulation of pancreatic B cell proliferation; down-regulation of pancreatic beta cell proliferation; down-regulation of type B pancreatic cell proliferation
Parent terms: is a negative regulation of epithelial cell proliferation; is a regulation of type B pancreatic cell proliferation
Regulates: negatively regulates type B pancreatic cell proliferation
Aspect: biological process
Evidence codes: IEA electronic annotation

Genes annotated directly (1):
- NUPR1 (nuclear protein 1, transcriptional regulator): involved in, IEA
